spindle pole (GO:0000922)
Caenorhabditis elegans, WormEnrichr library GO Cellular Component GeneRIF Predicted zscore

Set type: genes predicted for the term from their co-expression with genes already linked to it

Genes (200):
wee-1.3, him-1, smgl-2, lin-5, R10E4.11, ced-3, egg-6, par-4, dog-1, rrf-3, F54E12.2, gon-4, H04D03.2, memi-1, hcp-1, F45F2.10, wdr-5.3, crml-1, rmh-1, lin-36, F25G6.9, sas-1, plk-1, mes-4, let-711,
sin-3, ect-2, npp-6, zen-4, gsox-1, ulp-2, snpc-4, ifet-1, gla-3, F31F6.3, pole-1, rnp-8, pid-5, sumv-1, him-17, morc-1, C27D9.1, gld-3, Y57A10A.31, cdk-2, W04A8.6, hsr-9, smc-6, zyg-9, C50F2.2,
npp-7, scc-3, nefr-1, puf-5, snrp-200, srgp-1, D1044.6, sup-17, scc-1, C50B6.3, glp-1, npp-14, lex-1, Y56A3A.16, F31F6.1, rsa-2, hrde-1, rcor-1, herd-1, spd-5, brf-1, hpo-40, nos-1, ergo-1, wago-1,
K09E3.7, C06A1.4, icp-1, npp-10, zyg-12, ani-1, clk-2, mip-1, C49F5.6, orc-1, rme-2, dna-2, egg-3, Y53F4B.9, pold-1, npp-9, pig-1, F23D12.2, prg-1, nmy-2, B0511.12, set-9, let-99, aspm-1, hat-1,
C08F8.3, ubr-5, F33E11.3, npp-3, ztf-20, puf-10, R119.1, rpn-2, nasp-2, rod-1, sqv-5, kin-4, duo-3, mask-1, spd-2, xpf-1, T19B4.5, dgtr-1, wago-4, cgh-1, pgap-1, lat-1, klp-19, uba-2, duo-1,
cpb-3, npp-15, trcs-2, cpg-1, apc-17, mel-28, cye-1, H05L14.2, gld-4, deps-1, unc-71, hcp-2, cbd-1, lotr-1, orc-4, imb-3, apr-1, egg-5, athp-1, isw-1, arid-1, ubq-1, maph-1.2, C32D5.10, chs-1,
rict-1, memi-2, imb-2, rga-3, mcm-7, smc-4, mrp-4, bltp-2, smc-3, zwl-1, K12D12.5, drp-1, F26G1.1, npp-8, F31F6.2, tbcd-1, mre-11, nemp-1, npp-21, top-2, usp-48, ints-2, hira-1, emb-5, Y77E11A.7,
hcp-4, rif-1.1, citk-2, T07C4.3, ppm-1.D, F46B6.5, zif-1, par-3, mut-7, mex-1, ntl-2.2, pqn-59, puf-11, msh-6, mex-5, cyk-4, klp-18, sep-1, mcm-2, apc-1, tim-1, cdt-2, Y48G1C.8, mip-2, usip-1
